Organism: Mus musculus
Source: DIANA-TarBase v9

Targets supported by HITS-CLIP (4):
Txnip Terf1 Topors Bag4

Targets supported by qCLASH (1):
- Serinc3 (serine incorporator 3)

microRNA: mmu-miR-298-3p
